sphingolipid biosynthetic process
Mus musculus, miEAA, miRPathDB GO Biological process mature

microRNAs (6):
- mmu-miR-201-5p
- mmu-miR-152-3p
- mmu-miR-125b-2-3p
- mmu-miR-148b-3p
- mmu-miR-1960
- mmu-miR-148a-3p
